Organism: Homo sapiens
Source: CellMarker 2.0
Tissue: Peripheral blood
Condition: normal

Marker genes (4):
- CD45RA: company (PMID )
- IL2RA (interleukin 2 receptor subunit alpha): reported as CD25; company (PMID )
- IL7R (interleukin 7 receptor): reported as CD127; company (PMID )
- CD4 (CD4 molecule): company (PMID )

Cell type: Naive regulatory T (Treg) cell, Peripheral blood
Cell Ontology: CL:0002677
